GO term: heparan sulfate proteoglycan catabolic process
Species: Gallus gallus
Database: Gene Ontology annotations
Description: The chemical reactions and pathways resulting in the breakdown of heparan sulfate proteoglycans, which consist of a core protein linked to a heparan sulfate glycosaminoglycan. The heparan sulfate chain is composed of the repeating disaccharide unit beta-(1,4)-N-acetyl-D-glucosamine-alpha-(1,4)-hexuronic acid, the former being either sulfated or deacetylated on its amino group as well as sulfated on one of its hydroxyl groups, and the latter being a mixture of sulfated and nonsulfated D-glucuronic and L-iduronic acids.
Identifier: GO:0030200
Synonyms: heparan sulfate proteoglycan breakdown; heparan sulfate proteoglycan catabolism; heparan sulfate proteoglycan degradation; heparan sulphate proteoglycan catabolic process; heparan sulphate proteoglycan catabolism
Parent terms: is a proteoglycan catabolic process; is a heparan sulfate proteoglycan metabolic process
Aspect: biological process
Evidence codes: IBA biological aspect of ancestor; IEA electronic annotation; ISS sequence or structural similarity

Genes annotated directly (10):
- GNS (glucosamine (N-acetyl)-6-sulfatase): involved in, IBA; IEA
- GPC1 (glypican 1): involved in, IEA
- GUSB (glucuronidase beta): involved in, IBA; IEA
- HGSNAT (heparan-alpha-glucosaminide N-acetyltransferase): involved in, IBA
- HPSE (heparanase): involved in, IEA; ISS
- IDS (iduronate 2-sulfatase): involved in, IEA
- NAGLU (N-acetylglucosaminidase, alpha): involved in, IEA
- SGSH (N-sulfoglucosamine sulfohydrolase): involved in, IBA; IEA
- SULF1 (sulfatase 1): involved in, IBA
- SULF2 (sulfatase 2): involved in, IBA
